# negative regulation of cytokinesis

Organism: Canis lupus familiaris
Source: Gene Ontology annotations
Aspect: biological process
Evidence codes: IEA electronic annotation

Any process that stops, prevents, or reduces the frequency, rate or extent of the division of the cytoplasm of a cell, and its separation into two daughter cells.

Genes annotated directly: involved in, IEA (4):
- VPS4A (vacuolar protein sorting 4 homolog A)
- E2F8 (E2F transcription factor 8)
- CHMP4C (charged multivesicular body protein 4C)
- E2F7 (E2F transcription factor 7)

Identifier: GO:0032466
Synonyms: down regulation of cytokinesis; down-regulation of cytokinesis; downregulation of cytokinesis
Parent terms: is a negative regulation of cell cycle process; is a regulation of cytokinesis; is a negative regulation of cell division
Regulates: negatively regulates cytokinesis
